GO term: co-receptor binding
Species: Danio rerio
Database: Gene Ontology annotations
Description: Binding to a coreceptor. A coreceptor acts in cooperation with a primary receptor to transmit a signal within the cell.
Identifier: GO:0039706
Parent terms: is a protein binding
Aspect: molecular function
Evidence codes: IBA biological aspect of ancestor

Genes annotated directly (1):
- dkk1a (dickkopf WNT signaling pathway inhibitor 1a): enables, IBA
